AOPEP (Homo sapiens): relations recorded in MSigDB transcription factor motif sets

AOPEP has its expression controlled by CREB1; ELK1; GABPA; GABPB2; NRF1.